Set: PCDHGB4
Species: Homo sapiens
Database: Enrichr library BioPlex 2017
Set type: proteins that physically interact with the named protein or belong to its complex
Resource: http://bioplex.hms.harvard.edu/

Genes (55):
ACVR2B, AREL1, ATP13A2, ATP2A3, BTN2A2, C2CD2L, CBX6, CELSR3, CENPN, CYP51A1, DAG1, DAGLB, DHRS7, DNMT3B, EIF2AK3, EMILIN2, EPHX1, FAM171A2, GHDC, GRAMD1A, GRAMD1B, IL1RAP, LEMD3, LETM1, LTBP1,
MARK3, OPA3, PCDH10, PCDHGB1, PCDHGB3, PCDHGB5, PDZD8, PIGA, POMT1, POP4, PTPRD, PTPRK, PTPRU, RETSAT, RNF149, RPL23, SAMD1, SDCBP, SLC27A6, SMPD2, ST7L, TAB1, TMEM132A, TMEM59L, TMEM63B,
TOM1L1, TPP2, TYW1, YIF1A, ZNF518A
